Disease: Smith-McCort dysplasia
Species: Rattus norvegicus
Database: Alliance of Genome Resources disease annotations
Description: A Dyggve-Melchior-Clausen disease that is characterized by short limbs and a short trunk with a barrel-shaped chest.
Identifier: DOID:0060247
Synonyms: SMC
Parent terms: is a Dyggve-Melchior-Clausen disease
Child terms with annotated genes: Smith-McCort dysplasia 1 (1); Smith-McCort dysplasia 2 (1)
Evidence codes: IEA electronic annotation

Associated genes (10):
- Dym (dymeclin): implicated via orthology, IEA based on Dym (Mmu)
- Rab10 (RAB10, member RAS oncogene family): implicated via orthology, IEA based on SEC4 (Sce)
- Rab12 (RAB12, member RAS oncogene family): implicated via orthology, IEA based on SEC4 (Sce)
- Rab13 (RAB13, member RAS oncogene family): implicated via orthology, IEA based on SEC4 (Sce)
- Rab3a (RAB3A, member RAS oncogene family): implicated via orthology, IEA based on SEC4 (Sce)
- Rab3b (RAB3B, member RAS oncogene family): implicated via orthology, IEA based on SEC4 (Sce)
- Rab3c (RAB3C, member RAS oncogene family): implicated via orthology, IEA based on SEC4 (Sce)
- Rab3d (RAB3D, member RAS oncogene family): implicated via orthology, IEA based on SEC4 (Sce)
- Rab8a (RAB8A, member RAS oncogene family): implicated via orthology, IEA based on SEC4 (Sce)
- Rab8b (RAB8B, member RAS oncogene family): implicated via orthology, IEA based on SEC4 (Sce)

Further genes annotated to more specific terms (1):
- Rab33b (RAB33B, member RAS oncogene family)
